Phenotype: reduced long-term depression
Species: Rattus norvegicus
Database: Rat Genome Database, Mammalian Phenotype annotations
Description: less than the normal, persistent activity-dependent decrease in synaptic efficacy between neurons, often following slow, weak stimulation of CA1 neurons
Identifier: MP:0001475
Synonyms: deficient long term depression; deficient LTD; reduced long term depression
Parent terms: is a abnormal long-term depression

Genes whose perturbation gives this phenotype (1):
- Gnal (G protein subunit alpha L): PMID:31678405
